natural killer cell activation involved in immune response
Macaca mulatta, Gene Ontology annotations

The change in morphology and behavior of a natural killer cell resulting from exposure a cytokine, chemokine, cellular ligand, or soluble factor, leading to the initiation or perpetuation of an immune response.

Identifier: GO:0002323
Parent terms: is a lymphocyte activation involved in immune response; is a natural killer cell activation; part of innate immune response
Child terms with annotated genes: natural killer cell degranulation (3)
Aspect: biological process
Evidence codes: IBA biological aspect of ancestor; IEA electronic annotation

Genes annotated directly (1):
- CD244 (CD244 molecule): involved in, IBA; IEA

Genes annotated directly: involved in, IBA (11):
- IFNA10 (interferon, alpha 10)
- IFNA13 (interferon, alpha 13)
- IFNB1 (interferon beta 1)
- IFNK (interferon kappa)
- LOC106995851 (interferon alpha-6)
- LOC694631 (interferon alpha-1/13)
- LOC709755 (interferon alpha-8)
- LOC710487 (interferon alpha-14)
- LOC710568 (interferon alpha-4-like)
- LOC710751 (interferon alpha-4-like)
- LOC711329 (interferon omega-1)

Further genes annotated to more specific terms (3):
- CORO1A (coronin 1A)
- FCGR3 (Fc gamma receptor III)
- VAMP7 (vesicle associated membrane protein 7)
